# KDM5B (part 2 of 2)

Organism: Homo sapiens
Source: Harmonizome dataset ChEA Transcription Factor Targets
Set type: transcription factor
Association: target gene-transcription factor associations from low-throughput or high-throughput transcription factor functional studies
Measurement: association by data aggregation

lysine (K)-specific demethylase 5B.  (NCBI Entrez Gene Database, 10765)

Genes, continued:
MTOR, MTPAP, MTREX, MTRR, MTUS1, MUM1, MXI1, MYBBP1A, MYBL1, MYEF2, MYH10, MYH13, MYH9, MYL2, MYLK3, MYNN, MYO10, MYO16, MYO18A, MYO19, MYO1C, MYO3A, MYO5A, MYO9A, MYOM2,
MYORG, MYPOP, MYSM1, N4BP1, N4BP2L2, NAA15, NAA16, NAA20, NAA25, NAA30, NAA35, NAA38, NAA50, NAAA, NABP1, NACA, NACC1, NAE1, NAF1, NAGA, NAMPT, NAP1L1, NAP1L4, NAPG, NARS1,
NASP, NAT10, NAV2, NBEAL1, NBR1, NCAM1, NCAPD2, NCAPD3, NCAPG, NCAPG2, NCAPH, NCAPH2, NCBP1, NCBP3, NCKAP1, NCKAP1L, NCOA3, NCOA4, NCOR1, NDC1, NDC80, NDE1, NDEL1, NDFIP1, NDUFA7,
NDUFAB1, NDUFS1, NDUFV2, NEBL, NECAP1, NECTIN3, NEDD4, NEDD4L, NEK1, NELFA, NELL1, NEMF, NEMP1, NEO1, NEUROD2, NEUROG2, NEUROG3, NF1, NF2, NFAM1, NFAT5, NFATC3, NFIX, NFKBIA, NFRKB,
NFU1, NFX1, NFYA, NFYB, NGFR, NID2, NIFK, NIPBL, NISCH, NIT2, NKAIN2, NKAPD1, NKPD1, NKTR, NKX2-1, NKX2-2, NKX2-2-AS1, NKX2-3, NKX2-5, NKX3-1, NKX3-2, NKX6-1, NLK, NLRC4, NMD3,
NME2, NMNAT2, NMT1, NMU, NOA1, NOAZFP, NOB1, NOC3L, NOD1, NOG, NOL10, NOL11, NOL7, NOL8, NOL9, NOM1, NONO, NOP14, NOP58, NOTCH4, NPAT, NPC2, NPEPPS, NPFFR1, NPLOC4,
NPM1, NPTN, NPTX1, NQO1, NR1H3, NR2C2, NR2E1, NR2F1, NR2F2, NR3C2, NR4A2, NR5A2, NRAP, NRAS, NRDC, NRF1, NRN1, NRP1, NRP2, NRXN1, NSA2, NSD1, NSD3, NSFL1C, NSG2,
NSRP1, NSUN2, NT5C1A, NTAN1, NTN1, NTPCR, NTRK3, NUB1, NUBPL, NUCKS1, NUCLEOLIN, NUDCD1, NUDCD2, NUDCD3, NUDT21, NUDT4, NUDT9, NUFIP1, NUFIP2, NUP107, NUP133, NUP153, NUP155, NUP160, NUP188,
NUP205, NUP214, NUP35, NUP37, NUP43, NUP50, NUP54, NUP58, NUP85, NUP88, NUP93, NUP98, NUSAP1, NUTF2, NVL, NXF1, NXN, NXPH3, OASL, OCIAD1, ODF2, ODR4, OGA, OGDH, OGDHL,
OGG1, OGT, OLIG2, ONECUT1, ONECUT2, ONECUT3, OPA1, OPRD1, OR1A1, OR1D2, OR2T8, OR3A3, OR7A5, ORC1, ORC2, ORC3, ORC4, ORC5, ORC6, ORMDL2, OSBP, OSBPL1A, OSBPL9, OSR1, OSR2,
OSTM1, OTP, OTUD4, OTUD6B, OTX1, OTX2-AS1, OXSR1, P3H4, P4HA2, P4HB, PA2G4, PABPC1, PABPC4, PACRGL, PAF1, PAFAH1B1, PAICS, PAK1IP1, PAK2, PAK4, PALB2, PALLD, PAN3, PANK3, PAOX,
PAPOLA, PAPOLG, PAQR3, PARD3, PARG, PARK7, PARL, PARN, PARP1, PARP2, PARVA, PASK, PATJ, PATL1, PATZ1, PAX1, PAX3, PAX5, PAX6, PAX7, PAX8, PAX9, PAXBP1, PAXIP1, PBDC1,
PBK, PBRM1, PBX4, PCBP2, PCDH17, PCDHGA1, PCDHGA2, PCDHGA3, PCDHGA4, PCDHGA5, PCDHGA6, PCDHGA7, PCDHGA8, PCDHGA9, PCDHGB1, PCDHGB2, PCDHGB4, PCDHGB5, PCDHGB6, PCF11, PCGF2, PCGF3, PCGF6, PCID2, PCIF1,
PCM1, PCNP, PCNT, PCNX2, PCP4L1, PCTP, PDCD10, PDCD11, PDCD2, PDCD4, PDCD7, PDE12, PDE4A, PDE4D, PDE7A, PDE7B, PDGFRL, PDHB, PDIA3, PDIA5, PDIA6, PDK1, PDLIM3, PDP2, PDPN,
PDS5A, PDS5B, PDSS1, PDX1, PDXDC1, PEAK1, PEG10, PELI1, PELP1, PER1, PES1, PEX12, PFAS, PFKP, PGAM1, PGAM5, PGD, PGM3, PGS1, PHACTR4, PHAF1, PHB1, PHC1, PHC2, PHEX,
PHF10, PHF11, PHF12, PHF19, PHF20, PHF3, PHIP, PHKG2, PHLPP2, PHOSPHO1, PHOX2B, PHRF1, PHTF2, PHYKPL, PIAS2, PICALM, PIGF, PIGW, PIGX, PIK3CD, PIK3IP1, PIKFYVE, PIN1, PINX1, PIPOX,
PIRT, PITPNA, PITPNB, PITPNC1, PITRM1, PITX1, PITX2, PKD1L2, PKD1L3, PKD2L2, PKHD1, PKM, PKN2, PKP2, PKP4, PLA2G15, PLA2G7, PLA2R1, PLAA, PLAGL2, PLAT, PLAU, PLCE1, PLCH1, PLD1,
PLEKHA1, PLEKHA2, PLEKHG3, PLEKHM1, PLGRKT, PLK4, PLPBP, PLXDC1, PMFBP1, PMP22, PMPCA, PMPCB, PMS2, PNISR, PNN, PNO1, PNPT1, PNRC1, PNRC2, POC5, POGLUT1, POGLUT2, POGZ, POLA1, POLB,
POLD3, POLDIP2, POLE, POLE4, POLG, POLG2, POLH, POLR1A, POLR1B, POLR2A, POLR2B, POLR2E, POLR2I, POLR3A, POLR3B, POLR3E, POLR3F, POLR3G, POP1, POP5, POT1, POU2F1, POU3F1, POU3F2, POU4F2,
PPAT, PPFIBP1, PPFIBP2, PPHLN1, PPIA, PPID, PPIE, PPIG, PPIH, PPIL4, PPIP5K2, PPM1A, PPM1B, PPP1CB, PPP1CC, PPP1R12A, PPP1R1B, PPP1R3C, PPP1R8, PPP2CA, PPP2CB, PPP2R1A, PPP2R2A, PPP2R2B, PPP2R2C,
PPP2R2D, PPP2R3C, PPP2R5C, PPP2R5E, PPP3R1, PPP4R1, PPP4R3A, PPP4R3B, PPP6R3, PPRC1, PPWD1, PRC1, PRDM11, PRDM13, PRDM14, PRDM15, PRDM16, PRDM2, PRDM4, PRDM5, PRDM6, PRDM8, PRDX1, PRDX6, PRG4,
PRIM1, PRKAA1, PRKAB1, PRKACA, PRKAR1A, PRKCI, PRMT3, PRMT7, PRMT9, PROSER1, PRP4K, PRPF19, PRPF3, PRPF38A, PRPF38B, PRPF39, PRPF4, PRPF40A, PRPF8, PRPSAP1, PRPSAP2, PRR11, PRR14L, PRR3, PRRC2A,
PRRC2B, PRRC2C, PRRG4, PRRX1, PSAT1, PSD3, PSIP1, PSMA1, PSMA2, PSMA3, PSMA4, PSMA5, PSMA6, PSMB1, PSMB7, PSMC1, PSMC2, PSMC3IP, PSMC5, PSMC6, PSMD1, PSMD11, PSMD12, PSMD13, PSMD2,
PSMD3, PSMD5, PSMD7, PSME3, PSME3IP1, PSME4, PSPC1, PTBP3, PTCD3, PTGER4, PTGES3, PTGFRN, PTGR2, PTP4A1, PTPN12, PTPN2, PTPRR, PTPRU, PTRH2, PUM1, PUM2, PUM3, PURB, PUS10, PUS3,
PWP1, PWP2, PWWP2A, PXDC1, PXK, PYGO1, QKI, QPCT, QRICH1, QSER1, QTGAL, QTRT2, R3HCC1L, R3HDM1, R3HDM2, RAB14, RAB1A, RAB21, RAB26, RAB29, RAB2A, RAB3A, RAB3D, RAB3GAP2, RAB4A,
RAB5A, RAB5B, RAB8A, RABEP1, RABEPK, RABGAP1, RABGAP1L, RACGAP1, RACK1, RAD1, RAD17, RAD21, RAD23B, RAD50, RAD51, RAD51AP1, RAD51B, RAD51D, RAD54B, RAF1, RAI1, RALB, RALGAPA1, RALYL, RAMP2,
RANBP17, RANBP2, RANBP3, RANBP9, RANGAP1, RAP1B, RAP1GAP2, RAPGEF4, RAPGEF6, RAPH1, RARA, RARS1, RARS2, RASGRP1, RAVER1, RAX, RBBP4, RBBP5, RBBP6, RBBP7, RBIS, RBL2, RBM17, RBM18, RBM20,
RBM22, RBM25, RBM26, RBM27, RBM28, RBM34, RBM39, RBM4, RBM4B, RBM5, RBMS3, RBPMS, RBSN, RC3H1, RC3H2, RCHY1, RDX, REL, RER1, RESF1, REST, REV1, REV3L, RFC1, RFC3,
RFC4, RFWD3, RFX1, RFX2, RGMB, RHEB, RHOA, RHOF, RHOT1, RIBC2, RIC1, RIC8B, RICTOR, RIF1, RIMKLB, RIMOC1, RIOK2, RIOK3, RMDN3, RMND1, RMP64, RNASEL, RNF10, RNF111, RNF114,
RNF121, RNF130, RNF141, RNF145, RNF185, RNF19B, RNF2, RNF20, RNF216, RNF217, RNF31, RNF34, RNF38, RNF4, RNF40, RNF43, RNF6, RNFT1, RNGTT, RNLS, RNMT, RNPC3, RNPS1, RNU11, ROCK2,
RPA1, RPA2, RPAIN, RPAP1, RPE, RPF1, RPL23, RPL31, RPL37A, RPL5, RPN1, RPN2, RPRD1B, RPRD2, RPS16, RPS27A, RPS6KB1, RPTOR, RRAGC, RRBP1, RRM1, RRN3, RRP12, RRP1B, RRS1,
RSBN1, RSF1, RSL1D1, RSPRY1, RSRC2, RTCA, RTCB, RTEL1, RTN4, RTRAF, RUFY1, RUFY2, RUMY1, RUNDC3B, RWDD4, RXFP3, SAAL1, SAE1, SAFB, SAFB2, SALL1, SALL3, SAMD4A, SAMM50, SANBR,
SAP130, SAP18, SAP30, SAP30BP, SAR1A, SARAF, SARNP, SART3, SASH1, SAT2, SAXO5, SBDS, SBK1, SBNO1, SCAF11, SCAF4, SCAF8, SCAMP1, SCAMP5, SCAPER, SCARNA10, SCARNA8, SCARNA9, SCD, SCD5,
SCEL, SCFD1, SCIMP, SCN5A, SCN8A, SCO1, SCOC, SCPEP1, SCYL3, SDAD1, SDF2, SDF4, SDHA, SDHD, SDK1, SDK2, SEC11A, SEC13, SEC14L1, SEC14L3, SEC16A, SEC23B, SEC23IP, SEC24A, SEC24C,
SEC31A, SEC61A1, SEC61A2, SEC61G, SEC62, SEC63, SECISBP2, SEH1L, SEL1L, SELENOF, SELENOI, SELENOT, SEMA6A, SENP1, SENP3, SENP5, SENP6, SEPTIN11, SEPTIN2, SEPTIN7, SEPTIN8, SEPTIN9, SERBP1, SERINC1, SERPINI1,
SERTAD2, SERTAD4, SESN2, SET, SETD1A, SETD2, SETD5, SETDB1, SETX, SEZ6, SF1, SF3A1, SF3A3, SF3B1, SF3B3, SFI1, SFMBT2, SFPQ, SFR1, SFRP4, SFSWAP, SFXN1, SGCA, SGCD, SGCE,
SGMS2, SGO1, SGO2, SH3BP5L, SH3GL2, SH3PXD2A, SHCBP1L, SHF, SHH, SHLD1, SHMT1, SHPRH, SHQ1, SHROOM1, SIL1, SIM2, SIMC1, SIN3A, SINHCAF, SIPA1L3, SIRT1, SIX1, SIX2, SIX3, SIX4,
SKA2, SKA3, SKAP1, SKIC3, SKIC8, SKIDA1, SKIL, SKOR2, SKP1, SKP2, SLBP, SLC10A1, SLC10A7, SLC12A4, SLC12A7, SLC12A8, SLC13A2, SLC17A6, SLC18B1, SLC1A4, SLC20A1, SLC20A2, SLC22A5, SLC23A2, SLC25A12,
SLC25A13, SLC25A21, SLC25A3, SLC25A33, SLC25A36, SLC25A4, SLC27A1, SLC2A1, SLC2A3, SLC30A3, SLC30A5, SLC30A7, SLC35E2A, SLC38A2, SLC38A4, SLC39A10, SLC44A1, SLC5A5, SLC6A2, SLC6A6, SLC6A7, SLC71A1, SLC7A10, SLC7A5, SLC7A6,
SLC7A6OS, SLC7A8, SLC9A9, SLCO1C1, SLF2, SLIRP, SLMAP, SLTM, SLU7, SMAD1, SMAD2, SMARCA2, SMARCA4, SMARCA5, SMARCAD1, SMARCB1, SMARCC1, SMARCD2, SMARCE1, SMC2, SMC3, SMC4, SMC6, SMCHD1, SMCR8,
SMG1, SMG5, SMG6, SMG7, SMG8, SMIM15, SMNDC1, SMPD4, SMPDL3A, SMU1, SMURF2, SMYD3, SMYD4, SNAP91, SNAPC3, SNAPC4, SND1, SNF8, SNIP1, SNORA15, SNORA20, SNORA21, SNORA23, SNORA28, SNORA75,
SNORD103C, SNORD104, SNORD11, SNORD111, SNORD19, SNORD37, SNORD53, SNORD58B, SNORD64, SNORD66, SNORD67, SNORD69, SNORD7, SNORD70, SNORD8, SNORD82, SNORD90, SNORD91A, SNORD92, SNORD95, SNRNP200, SNRNP27, SNRNP40, SNRNP48, SNRNP70,
SNRPA, SNRPA1, SNRPB, SNRPC, SNRPD1, SNRPD3, SNRPE, SNRPG, SNRPN, SNTB2, SNURF, SNW1, SNX11, SNX2, SNX24, SNX5, SOBP, SOCS5, SOCS7, SOD1, SOD2, SON, SOST, SOX1, SOX14,
SOX21, SOX30, SOX6, SOX9, SP1, SP3, SP5, SP8, SP9, SPAG17, SPAG5, SPAG9, SPAST, SPATA32, SPCS2, SPDL1, SPDYA, SPEF1, SPG11, SPG21, SPG7, SPHK1, SPMAP2L, SPNS3, SPOCK1,
SPON1, SPOP, SPRED2, SPRING1, SPSB4, SPTAN1, SPTBN1, SPTLC2, SQLE, SQSTM1, SRBD1, SRCIN1, SREBF2, SREK1, SRFBP1, SRGAP3, SRP14, SRP68, SRP72, SRPK1, SRPRB, SRR, SRRM1, SRSF1, SRSF10,
SRSF11, SRSF2, SRSF3, SRSF5, SRSF6, SRSF7, SS18L2, SSB, SSBP1, SSBP4, SSMEM1, SSR1, SSR3, ST13, ST3GAL2, ST6GALNAC1, ST6GALNAC2, ST6GALNAC3, ST7L, STAC2, STAG1, STAG2, STAG3, STAM, STARD4,
STAT2, STAT3, STAT5B, STAU2, STIP1, STK10, STK38, STK40, STMN2, STN1, STOX2, STRADA, STRAP, STRIP2, STRN3, STT3A, STT3B, STX12, STX7, STX8, STXBP4, STYX, SUB1, SUGP1, SUGP2,
SUGT1, SULF1, SULF2, SUMO2, SUMO3, SUN1, SUPT16H, SUPT20H, SUPT5H, SUPT6H, SUPV3L1, SURF4, SUSD3, SUSD6, SUV39H2, SUZ12, SVOP, SYDE2, SYMPK, SYN2, SYNCRIP, SYNGR1, SYT1, SYT14, SYT16,
TACC2, TACC3, TACO1, TADA2A, TAF1, TAF15, TAF1D, TAF2, TAF5, TAF5L, TAF7, TAF8, TAFA2, TAL1, TANC1, TANGO6, TAOK1, TARBP1, TARDBP, TARS1, TARS2, TASOR, TASP1, TAT, TATDN2,
TAX1BP1, TBC1D15, TBC1D16, TBC1D31, TBC1D7, TBC1D8, TBC1D9B, TBCB, TBCD, TBCE, TBCEL, TBKBP1, TBL1XR1, TBP, TBX1, TBX15, TBX18, TBX2, TBX20, TBX3, TBXAS1, TCEA1, TCERG1, TCHH, TCIM,
TCL1A, TCP1, TDG, TDRD12, TEAD1, TEKT1, TENM2, TENT2, TEP1, TERC, TERF1, TERF2, TET1, TET2, TEX10, TEX14, TEX30, TEX9, TFAM, TFAP2A, TFCP2L1, TFDP1, TFDP2, TFG, TFRC,
TGFA, TGS1, THADA, THAP1, THAP12, THOC1, THOC2, THOC3, THOC5, THRA, THRAP3, THSD1, THUMPD3, THYN1, TIA1, TIAL1, TIAM1, TICRR, TIMM17A, TIMM23, TIMP2, TIPIN, TIPRL, TJP1, TLE4,
TLK1, TLK2, TLL1, TLN1, TLX3, TM7SF3, TM9SF2, TMA16, TMCO1, TMED2, TMEFF1, TMEM101, TMEM106A, TMEM107, TMEM11, TMEM126A, TMEM131, TMEM134, TMEM150C, TMEM161B, TMEM165, TMEM167A, TMEM170A, TMEM177, TMEM183A,
TMEM209, TMEM216, TMEM220, TMEM223, TMEM231, TMEM243, TMEM245, TMEM248, TMEM278, TMEM38A, TMEM39A, TMEM41B, TMEM59, TMEM63A, TMEM87A, TMEM87B, TMEM97, TMPO, TMPRSS5, TMUB2, TMX1, TMX2, TMX3, TNFAIP1, TNFRSF1B,
TNFSF18, TNIP1, TNKS, TNKS2, TNPO1, TNPO2, TNPO3, TNRC6A, TNRC6C, TNS3, TOGARAM1, TOLLIP, TOM1L1, TOM1L2, TOMM20, TOMM34, TOMM70, TOP1, TOP2A, TOP3A, TOP3B, TOPBP1, TOR1AIP2, TOX2, TP53BP1,
TP53INP1, TP73, TPD52, TPD52L2, TPM3, TPM4, TPP2, TPR, TPX2, TRA2A, TRA2B, TRAF7, TRAP1, TRAPPC10, TRAPPC11, TRAPPC8, TRAPPC9, TREX1, TRIB2, TRIM23, TRIM24, TRIM25, TRIM27, TRIM33, TRIM37,
TRIM47, TRIM59, TRIM67, TRIM7, TRIM71, TRIML2, TRIOBP, TRIP12, TRIP13, TRIP4, TRIT1, TRMT1, TRMT10C, TRMT11, TRMT13, TRMT5, TRMT6, TRMT61B, TRNT1, TRPC4, TRPC5, TRPM6, TRPM7, TRRAP, TSC1,
TSC22D4, TSG101, TSLIG3B, TSN, TSPAN11, TSPAN13, TSR1, TTC1, TTC13, TTC14, TTC19, TTC28, TTC29, TTC3, TTC39B, TTC9C, TTF2, TTK, TTL, TTLL10, TTLL4, TTLL6, TTN, TTPAL, TUBA1A,
TUBB3, TUBGCP3, TUBGCP4, TUBGCP5, TUG1, TUSC3, TUT1, TUT4, TUT7, TVP23B, TXLNA, TXLNG, TXN2, TXNDC9, TXNL1, TXNL4A, TXNRD1, TYMS, TYW5, U2AF2, U2SURP, UBA1, UBA2, UBA3, UBA5,
UBA6, UBAP2, UBAP2L, UBB, UBE2B, UBE2D2, UBE2D3, UBE2J2, UBE2O, UBE2T, UBE2Z, UBE3A, UBE3C, UBE4B, UBFD1, UBL7, UBP1, UBR2, UBR3, UBR4, UBR5, UBR7, UBXN4, UBXN7, UCHL5,
UCK2, UCP2, UEVLD, UFL1, UGGT1, UGT2B28, UHRF2, UMPS, UNCX, UPF1, UPF3A, UPF3B, UPP1, UQCR10, UQCRB, UQCRC1, UQCRC2, UQCRQ, URB1, URB2, URGCP, URI1, USH2A, USO1, USP1,
USP10, USP14, USP15, USP16, USP2, USP22, USP24, USP28, USP32, USP33, USP36, USP37, USP38, USP42, USP48, USP5, USP7, USP8, USP9X, USPL1, UST, UTP14A, UTP15, UTP18, UTP20,
UTP25, UTP4, UTP6, UTRN, UVSSA, VAC14, VAPB, VAT1L, VAX2, VBP1, VCF1, VCL, VCP, VDAC1, VDAC2, VDAC3, VEZF1, VGLL4, VMA12, VMP1, VPREB1, VPS11, VPS13D, VPS25, VPS26B,
VPS29, VPS35, VPS37A, VPS4B, VPS54, VRK2, VTI1A, WAC, WAPL, WARS2, WASF2, WASHC4, WASHC5, WASL, WBP11, WBP4, WDHD1, WDR1, WDR11, WDR12, WDR26, WDR3, WDR31, WDR33, WDR36,
WDR37, WDR43, WDR48, WDR5, WDR59, WDR62, WDR75, WDR77, WDR82, WEE1, WIPF1, WNK1, WNT5A, WNT6, WRN, WRNIP1, WSB1, WT1, WTAP, WWC2, WWOX, WWP2, XAB2, XBP1, XIAP,
XPO1, XPO4, XPO5, XPO6, XPO7, XPOT, XRCC5, XRN1, XRN2, XTBD1, YAE1, YARS1, YARS2, YBX1, YBX3, YEATS2, YES1, YIPF4, YIPF5, YLPM1, YME1L1, YPEL1, YTHDC1, YTHDF1, YWHAE,
YWHAQ, YWHAZ, YY1, ZBTB18, ZBTB37, ZBTB41, ZBTB44, ZC3H11A, ZC3H14, ZC3H15, ZC3H18, ZC3H4, ZC3H8, ZC3HC1, ZCCHC10, ZCCHC7, ZCCHC8, ZDHHC13, ZDHHC16, ZDHHC6, ZEB2, ZFAND2A, ZFAND5, ZFC3H1, ZFHX3,
ZFP1, ZFP42, ZFP57, ZFP62, ZFP64, ZFP91, ZFP91-CNTF, ZFPM2, ZFR, ZFYVE19, ZGRF1, ZHX2, ZIC1, ZIC2, ZIC4, ZKSCAN1, ZKSCAN5, ZMAT2, ZMAT4, ZMAT5, ZMIZ2, ZMYM1, ZMYM2, ZMYM4, ZMYM5,
ZNF106, ZNF142, ZNF143, ZNF148, ZNF202, ZNF207, ZNF24, ZNF263, ZNF266, ZNF274, ZNF280C, ZNF280D, ZNF281, ZNF287, ZNF292, ZNF346, ZNF35, ZNF354B, ZNF367, ZNF382, ZNF394, ZNF397, ZNF423, ZNF445, ZNF496,
ZNF503, ZNF507, ZNF518A, ZNF536, ZNF613, ZNF616, ZNF622, ZNF638, ZNF652, ZNF655, ZNF726, ZNF761, ZNF799, ZNF804B, ZNG1A, ZNHIT3, ZNHIT6, ZNRF1, ZNRF3, ZPBP, ZPR1, ZRANB1, ZRANB2, ZRSR2, ZSCAN25,
ZSWIM6, ZSWIM7, ZWILCH, ZWINT, ZZEF1

Link: http://www.ncbi.nlm.nih.gov/gene/10765
